# 15843827-TableS5

Organism: Homo sapiens
Source: Harmonizome dataset GeneSigDB Published Gene Signatures
Set type: PubMedID
Association: gene-PubMedID associations by PubMedID of publication reporting gene signature
Measurement: association by data aggregation

Genes (81):
- AMH (anti-Mullerian hormone)
- ANXA1 (annexin A1)
- APLP2 (amyloid beta precursor like protein 2)
- ARL8B (ARF like GTPase 8B)
- ATP6AP2 (ATPase H+ transporting accessory protein 2)
- B4GALT5 (beta-1,4-galactosyltransferase 5)
- CARHSP1 (calcium regulated heat stable protein 1)
- CBX5 (chromobox 5)
- CD44 (CD44 molecule (IN blood group))
- CD68 (CD68 molecule)
- CD9 (CD9 molecule)
- CD99L2 (CD99 molecule like 2)
- CEBPA (CCAAT enhancer binding protein alpha)
- CES1 (carboxylesterase 1)
- CITED2 (Cbp/p300 interacting transactivator with ED-rich tail 2)
- CPD (carboxypeptidase D)
- CYFIP2 (cytoplasmic FMR1 interacting protein 2)
- DDOST (dolichyl-diphosphooligosaccharide--protein glycosyltransferase non-catalytic subunit)
- DUSP3 (dual specificity phosphatase 3)
- ERLIN1 (ER lipid raft associated 1)
- FAH (fumarylacetoacetate hydrolase)
- FNDC3B (fibronectin type III domain containing 3B)
- GAB1 (GRB2 associated binding protein 1)
- GIPC1 (GIPC PDZ domain containing family member 1)
- GLO1 (glyoxalase I)
- GLRX (glutaredoxin)
- GPATCH8 (G-patch domain containing 8)
- HPS4 (HPS4 biogenesis of lysosomal organelles complex 3 subunit 2)
- ICAM2 (intercellular adhesion molecule 2)
- IFI16 (interferon gamma inducible protein 16)
- IL7R (interleukin 7 receptor)
- LBH (LBH regulator of Wnt signaling pathway)
- LCK (LCK proto-oncogene, Src family tyrosine kinase)
- LEF1 (lymphoid enhancer binding factor 1)
- LGALS3BP (galectin 3 binding protein)
- MAFG (MAF bZIP transcription factor G)
- MAP1LC3B (microtubule associated protein 1 light chain 3 beta)
- MAPKAPK3 (MAPK activated protein kinase 3)
- MSI2 (musashi RNA binding protein 2)
- MTF1 (metal regulatory transcription factor 1)
- MXI1 (MAX interactor 1, dimerization protein)
- MYH11 (myosin heavy chain 11)
- MYO1F (myosin IF)
- NCOA4 (nuclear receptor coactivator 4)
- NFE2 (nuclear factor, erythroid 2)
- NOTCH2 (notch receptor 2)
- OAS2 (2'-5'-oligoadenylate synthetase 2)
- OTULINL (OTU deubiquitinase with linear linkage specificity like)
- P4HB (prolyl 4-hydroxylase subunit beta)
- PIK3CB (phosphatidylinositol-4,5-bisphosphate 3-kinase catalytic subunit beta)
- PIR (pirin)
- PSME2 (proteasome activator subunit 2)
- PYGL (glycogen phosphorylase L)
- PYGM (glycogen phosphorylase, muscle associated)
- QSOX1 (quiescin sulfhydryl oxidase 1)
- RBMS2 (RNA binding motif single stranded interacting protein 2)
- RHOH (ras homolog family member H)
- RPF2 (ribosome production factor 2 homolog)
- RPN1 (ribophorin I)
- SENP3 (SUMO specific peptidase 3)
- SINHCAF (SIN3-HDAC complex associated factor)
- SLC12A7 (solute carrier family 12 member 7)
- SOX4 (SRY-box transcription factor 4)
- SOX6 (SRY-box transcription factor 6)
- SPTAN1 (spectrin alpha, non-erythrocytic 1)
- SSBP2 (single stranded DNA binding protein 2)
- STAR (steroidogenic acute regulatory protein)
- STRBP (spermatid perinuclear RNA binding protein)
- SYNC (syncoilin, intermediate filament protein)
- TFIP11 (tuftelin interacting protein 11)
- TMEM263 (transmembrane protein 263)
- TMEM268 (transmembrane protein 268)
- TMSB10 (thymosin beta 10)
- TRIQK (triple QxxK/R motif containing)
- TRMT5 (tRNA methyltransferase 5)
- USP22 (ubiquitin specific peptidase 22)
- VAMP7 (vesicle associated membrane protein 7)
- ZC4H2 (zinc finger C4H2-type containing)
- ZFP36L1 (ZFP36 like 1 zinc finger CCCH-type)
- ZFR (zinc finger RNA binding protein)
- ZNF829 (zinc finger protein 829)

Study: PMID:15843827
Link: http://genesigdb.org/genesigdb/signaturedetail.jsp?signatureId=15843827-TableS5
